Gene set: Short stature valvular heart disease
Species: Homo sapiens
Database: Enrichr library Rare Diseases GeneRIF Gene Lists
Set type: genes associated with a disease
Resource: https://www.ncbi.nlm.nih.gov/gene/about-generif

Genes (13):
KRAS, PTPN11, MIR17HG, BRAF, FBN1, SHOX, PTPN1, RIT1, ADAMTSL2, RAF1, MAP2K1, LTBP3, CHST3
